Organism: Mus musculus
Source: TargetScan Mouse
Method: predicted from conserved seed matches in 3' UTRs; 8mer sites are usually the strongest, then 7mer-m8 and 7mer-A1

Predicted targets whose best site is 7mer-1a (59):
- Acvr2a (activin receptor IIA)
- Adgra3 (adhesion G protein-coupled receptor A3)
- Adnp (activity-dependent neuroprotective protein)
- Akirin1 (akirin 1)
- Ankfn1 (ankyrin-repeat and fibronectin type III domain containing 1)
- Ap3m1 (adaptor-related protein complex 3, mu 1 subunit)
- Ap5m1 (adaptor-related protein complex 5, mu 1 subunit)
- Arhgap5 (Rho GTPase activating protein 5)
- Asf1a (anti-silencing function 1A histone chaperone)
- Bcl11b (B cell leukemia/lymphoma 11B)
- Bcl2 (B cell leukemia/lymphoma 2)
- Brd10 (bromodomain containing 10)
- Btg2 (BTG anti-proliferation factor 2)
- Cadm2 (cell adhesion molecule 2)
- Cd44 (CD44 antigen)
- Crebrf (CREB3 regulatory factor)
- Cxcl10 (C-X-C motif chemokine ligand 10)
- Dcun1d3 (defective in cullin neddylation 1 domain containing 3)
- Fbxl17 (F-box and leucine-rich repeat protein 17)
- Gprasp2 (G protein-coupled receptor associated sorting protein 2)
- Hmgn2 (high mobility group nucleosomal binding domain 2)
- Hmgn2-ps (high mobility group nucleosomal binding domain 2, pseudogene)
- Hnrnpu (heterogeneous nuclear ribonucleoprotein U)
- Hs3st1 (heparan sulfate (glucosamine) 3-O-sulfotransferase 1)
- Iffo2 (intermediate filament family orphan 2)
- Itga8 (integrin alpha 8)
- Kcnt2 (potassium channel, subfamily T, member 2)
- Lgr4 (leucine-rich repeat-containing G protein-coupled receptor 4)
- Mapre1 (microtubule-associated protein, RP/EB family, member 1)
- Matr3 (matrin 3)
- Mdga2 (MAM domain containing glycosylphosphatidylinositol anchor 2)
- Mindy2 (MINDY lysine 48 deubiquitinase 2)
- Mosmo (modulator of smoothened)
- Mrpl49 (mitochondrial ribosomal protein L49)
- Msx1 (msh homeobox 1)
- mt-Nd1 (NADH dehydrogenase 1, mitochondrial)
- mt-Nd2 (NADH dehydrogenase 2, mitochondrial)
- Nbea (neurobeachin)
- Olr1 (oxidized low density lipoprotein (lectin-like) receptor 1)
- Pdzd2 (PDZ domain containing 2)
- Pom121 (nuclear pore membrane protein 121)
- Ppp1cc (protein phosphatase 1 catalytic subunit gamma)
- Prpf4b (pre-mRNA processing factor 4B)
- Ptgr3 (prostaglandin reductase 3)
- Pura (purine rich element binding protein A)
- Rasa1 (RAS p21 protein activator 1)
- Rasa2 (RAS p21 protein activator 2)
- Rbms3 (RNA binding motif, single stranded interacting protein)
- Rimbp2 (RIMS binding protein 2)
- Rnf24 (ring finger protein 24)
- Rsbn1 (rosbin, round spermatid basic protein 1)
- Sez6l (seizure related 6 homolog like)
- Slc6a20b (solute carrier family 6 (neurotransmitter transporter), member 20B)
- Sox7 (SRY (sex determining region Y)-box 7)
- Tet1 (tet methylcytosine dioxygenase 1)
- Thbd (thrombomodulin)
- Tns1 (tensin 1)
- Trim33 (tripartite motif-containing 33)
- Unkl (unkempt family like zinc finger)

Predicted targets whose best site is 7mer-m8 (127):
Rbpj, Klhl42, Itga1, Foxp2, Fcho2, Pan3, Thrb, Crebl2, Tent5a, Mef2c, Rps6ka3, Mycl, Cnot6, Gng12, Mbnl1, Tagap1, Tnks, Ube2d2a, Plag1, Rbm25, Cdk6, Otud3, Mapk10, Pikfyve, Sod3,
Paip2b, Tbx2, Arhgap32, Rell1, 1110002E22Rik, Ror1, Dnajc16, Cadm1, Klf6, Ppp3ca, Stk40, Pcbp2, Sema3a, Mtap, Arhgef12, Tiam1, Ntf3, Tagap, Psd4, Xpo4, Cntfr, Eml6, Nectin3, Pcbp1, Myt1l,
Cyp51, Armh4, Dnajb14, Chic1, Osr1, Zfp36l2, Ago2, Kcna1, Satb1, Hycc2, Setd1b, Dnaja2, Tanc1, Wwp1, Slmap, Mblac2, Cdk20, Pspc1, Megf9, Pja2, Ubr3, Rtkn2, Bahd1, AI593442, Rdx,
Matn2, Npas3, Tnfaip3, Otud6b, Foxp1, Lemd3, Xkr6, Rnf103, Rhob, Fbxo11, Sec63, Cbx4, Srsf3, Stat3, Trpm7, Lats1, Snx29, Gata2, Rnf111, Crim1, Hgf, Tnpo1, Lrrc57, Per2, Itprid2,
Zfta, Chd7, Glcci1, Srsf3-ps, Sox2, Rab22a, Pitx2, Cnot9, Sox6, Rffl, Pfkm, Eif4ebp2, Krit1, Fubp1, Alx1, Zfp385c, Nrg3, Jph1, Suz12, Pgrmc2, Tgfbr2, Sntb2, Zcchc3, Nfat5, Tnrc6b,
Cux1, Pik3r1

Predicted targets whose best site is 8mer (116):
- Acat1 (acetyl-Coenzyme A acetyltransferase 1)
- Acvr1c (activin A receptor, type IC)
- Adgrg2 (adhesion G protein-coupled receptor G2)
- Adtrp (androgen dependent TFPI regulating protein)
- Alx4 (aristaless-like homeobox 4)
- Ap1ar (adaptor-related protein complex 1 associated regulatory protein)
- Arhgap24 (Rho GTPase activating protein 24)
- Armcx1 (armadillo repeat containing, X-linked 1)
- Armcx5 (armadillo repeat containing, X-linked 5)
- Bcl7a (B cell CLL/lymphoma 7A)
- Bmpr2 (bone morphogenetic protein receptor type 2)
- Bnc2 (basonuclin zinc finger protein 2)
- Caskin1 (CASK interacting protein 1)
- Ccl1 (C-C motif chemokine ligand 1)
- Ccl22 (C-C motif chemokine ligand 22)
- Cdc25a (cell division cycle 25A)
- Cpeb3 (cytoplasmic polyadenylation element binding protein 3)
- Crybg2 (crystallin beta-gamma domain containing 2)
- Csrnp3 (cysteine-serine-rich nuclear protein 3)
- Dkk2 (dickkopf WNT signaling pathway inhibitor 2)
- Dlgap1 (DLG associated protein 1)
- Dusp8 (dual specificity phosphatase 8)
- Edrf1 (erythroid differentiation regulatory factor 1)
- Ehd1 (EH-domain containing 1)
- Eif1ax (eukaryotic translation initiation factor 1A, X-linked)
- Elf2 (E74-like factor 2)
- Emc6 (ER membrane protein complex subunit 6)
- Epha4 (Eph receptor A4)
- Epm2aip1 (EPM2A interacting protein 1)
- Esyt2 (extended synaptotagmin-like protein 2)
- Etv1 (ets variant 1)
- Fam237b (family with sequence similarity 237, member B)
- Fasl (Fas ligand)
- Fbxo28 (F-box protein 28)
- Fgf18 (fibroblast growth factor 18)
- Fmn1 (formin 1)
- Fmo2 (flavin containing monooxygenase 2)
- Fnip1 (folliculin interacting protein 1)
- Frs2 (fibroblast growth factor receptor substrate 2)
- Ganc (glucosidase, alpha; neutral C)
- Gatad2b (GATA zinc finger domain containing 2B)
- Gid4 (GID complex subunit 4, VID24 homolog)
- Glis2 (GLIS family zinc finger 2)
- Gramd2b (GRAM domain containing 2B)
- Hipk3 (homeodomain interacting protein kinase 3)
- Hrk (harakiri, BCL2 interacting protein (contains only BH3 domain))
- Il12a (interleukin 12a)
- Il21 (interleukin 21)
- Il6ra (interleukin 6 receptor, alpha)
- Jag1 (jagged 1)
- Kbtbd7 (kelch repeat and BTB (POZ) domain containing 7)
- Kdm2b (lysine (K)-specific demethylase 2B)
- Kdm7a (lysine (K)-specific demethylase 7A)
- Klf3 (Kruppel-like transcription factor 3 (basic))
- Klhl15 (kelch-like 15)
- Kpna4 (karyopherin subunit alpha 4)
- Lcor (ligand dependent nuclear receptor corepressor)
- Map2k3 (mitogen-activated protein kinase kinase 3)
- Map3k1 (mitogen-activated protein kinase kinase kinase 1)
- Mfap1b (microfibrillar-associated protein 1B)
- Mfap3l (microfibrillar-associated protein 3-like)
- Mprip (myosin phosphatase Rho interacting protein)
- Nfia (nuclear factor I/A)
- Nfib (nuclear factor I/B)
- Notch2 (notch 2)
- Pag1 (phosphoprotein associated with glycosphingolipid microdomains 1)
- Pbrm1 (polybromo 1)
- Pcdhb1 (protocadherin beta 1)
- Pcsk6 (proprotein convertase subtilisin/kexin type 6)
- Pdcd4 (programmed cell death 4)
- Peli1 (pellino 1)
- Plekha1 (pleckstrin homology domain containing A1)
- Ppara (peroxisome proliferator activated receptor alpha)
- Ppp1r3a (protein phosphatase 1, regulatory subunit 3A)
- Ppp1r3b (protein phosphatase 1, regulatory subunit 3B)
- Prdm11 (PR domain containing 11)
- Ptpn14 (protein tyrosine phosphatase, non-receptor type 14)
- Purb (purine rich element binding protein B)
- Purg (purine-rich element binding protein G)
- Rab11a (RAB11A, member RAS oncogene family)
- Ralgps2 (Ral GEF with PH domain and SH3 binding motif 2)
- Rasgrp1 (RAS guanyl releasing protein 1)
- Reck (reversion-inducing-cysteine-rich protein with kazal motifs)
- Rmnd5a (required for meiotic nuclear division 5 homolog A)
- Rpa2 (replication protein A2)
- Rspo2 (R-spondin 2)
- Samd8 (sterile alpha motif domain containing 8)
- Scml2 (Scm polycomb group protein like 2)
- Serpina7 (serine (or cysteine) peptidase inhibitor, clade A (alpha-1 antiproteinase, antitrypsin), member 7)
- Sfmbt1 (Scm-like with four mbt domains 1)
- Sgms2 (sphingomyelin synthase 2)
- Ski (ski proto-oncogene)
- Slc30a10 (solute carrier family 30, member 10)
- Slc6a1 (solute carrier family 6 (neurotransmitter transporter, GABA), member 1)
- Slit2 (slit guidance ligand 2)
- Smad7 (SMAD family member 7)
- Sox5 (SRY (sex determining region Y)-box 5)
- Spart (spartin)
- Spry1 (sprouty RTK signaling antagonist 1)
- Spry2 (sprouty RTK signaling antagonist 2)
- Srl (sarcalumenin)
- Stag2 (STAG2 cohesin complex component)
- Strn (striatin, calmodulin binding protein)
- Tgfbi (transforming growth factor, beta induced)
- Timp3 (tissue inhibitor of metalloproteinase 3)
- Tinag (tubulointerstitial nephritis antigen)
- Tmem170 (transmembrane protein 170)
- Tsga10 (testis specific 10)
- Ube2d3 (ubiquitin-conjugating enzyme E2D 3)
- Vash2 (vasohibin 2)
- Yap1 (yes-associated protein 1)
- Yod1 (YOD1 deubiquitinase)
- Zbtb41 (zinc finger and BTB domain containing 41)
- Zfp367 (zinc finger protein 367)
- Zfp704 (zinc finger protein 704)
- Zswim6 (zinc finger SWIM-type containing 6)

microRNA family: miR-21-5p
